microRNA set: DDX19A
Species: Homo sapiens
Database: miEAA, miRTarBase mature

microRNAs (51):
- hsa-miR-33a-3p
- hsa-miR-6086
- hsa-miR-7106-5p
- hsa-miR-620
- hsa-miR-650
- hsa-miR-31-5p
- hsa-miR-6877-5p
- hsa-miR-149-3p
- hsa-miR-4776-3p
- hsa-miR-3689c
- hsa-miR-3612
- hsa-miR-6499-3p
- hsa-miR-6806-3p
- hsa-miR-7977
- hsa-miR-6780a-5p
- hsa-miR-6799-5p
- hsa-miR-6785-5p
- hsa-miR-6854-5p
- hsa-miR-4480
- hsa-miR-6883-5p
- hsa-miR-1910-3p
- hsa-miR-7843-3p
- hsa-miR-615-3p
- hsa-miR-30b-3p
- hsa-miR-192-3p
- hsa-miR-194-3p
- hsa-miR-7109-3p
- hsa-miR-4257
- hsa-miR-6779-5p
- hsa-miR-6781-5p
- hsa-miR-1273h-5p
- hsa-miR-3689b-3p
- hsa-miR-320e
- hsa-miR-4728-5p
- hsa-miR-455-3p
- hsa-miR-3689a-3p
- hsa-miR-6511a-5p
- hsa-miR-3192-5p
- hsa-miR-139-3p
- hsa-miR-383-3p
- hsa-miR-4531
- hsa-miR-409-3p
- hsa-miR-127-5p
- hsa-miR-124-3p
- hsa-miR-377-5p
- hsa-miR-1827
- hsa-miR-6516-5p
- hsa-miR-7850-5p
- hsa-miR-1270
- hsa-miR-3928-5p
- hsa-miR-2467-3p
